# UPF3A

Organism: Homo sapiens
Source: miEAA, miRTarBase mature

microRNAs (17):
hsa-miR-6857-3p, hsa-miR-484, hsa-miR-3660, hsa-miR-134-5p, hsa-miR-3136-5p, hsa-miR-6855-3p, hsa-miR-4526, hsa-miR-2277-3p, hsa-miR-4268, hsa-miR-4513, hsa-miR-1236-5p, hsa-miR-6728-3p, hsa-miR-6736-3p, hsa-miR-4439, hsa-miR-6780a-3p, hsa-miR-888-3p, hsa-miR-3118
